# MYPOP (Myb related transcription factor, partner of profilin)

Organism: Homo sapiens
Source: ChEA3 tissue library, liver
Content: genes co-expressed with the factor in samples of this tissue

Co-expressed genes (300):
GSK3A ZNF282 AKT1S1 ZNF865 ZNF579 SCAF1 SYMPK PIAS4 CARM1 BAG6 IRF2BP1 PPP1R37 SOX12 TAF6 MAP2K2 WIZ MAP3K10 CTB-50L17.10 FBXO46 BTBD2 ZNF787 PTPN23 U2AF2 CHMP4B MAP2K7
SETD1A STRN4 CNOT3 SF3A2 FIZ1 PRR12 PIK3R2 SAMD4B GTF2F1 KHSRP PAK4 NSMF ABHD16B SIRT6 MED25 SRM MLLT1 BICRA SH3GL1 ENTREP3 ZNF777 PPP6R1 VARS1 AGAP3 SGTA
TRAF7 ZNF628 PDAP1 SMARCA4 ARHGDIA DVL1 MARK4 FBRS RANBP3 EHMT2 AXIN1 BORCS8-MEF2B INTS1 CHERP SART1 EIF3G RAB5C APC2 NACC1 CAPNS1 PIP5K1C CSNK1G2 HNRNPUL1 RPL28 CENPB
AP5Z1 CCDC137 TMEM201 CACTIN ZNF598 TAOK2 PLOD3 C19orf47 MEN1 TBC1D10B SAMD1 SPINDOC DDA1 MED15 TBKBP1 ERCC2 RABEP2 CCDC97 SCAMP4 ATXN2L TRIM28 DCTN1 KLF16 UBE2M FBRSL1
RPS16 CRTC1 DDX54 ATP13A1 CEP131 ARFGAP1 CIZ1 REXO4 DNAAF5 RBM42 NOC2L SLC12A9 ABCF1 BOP1 ZNF358 LSM14B HSF1 XAB2 ZNF784 ZNF213 NCKAP5L CTDNEP1 PRRC2A RNF44 FASN
KLHL17 SIX5 CAPN15 EPN1 NPLOC4 ARHGAP39 GMEB2 FTSJ3 RNF31 PPP1R12C ZNF768 PKN1 BRD4 TIGD5 FAM50A NFKBIL1 SLC26A6 PPP1R13L GNB2 SPATA2 MED24 TSSK6 GTF2IRD1 MIER2 RAVER1
PSMD3 ZNF503 CDK11B ERF AP3D1 HDAC5 KLC2 MAPK3 PCNX3 TRMT61A FOXP4 MED26 PRPF19 INTS11 DHX34 GJD3 DMWD NELFB EVI5L ZBTB12 PLBD2 ANKRD13B PTBP1 SCRIB CCDC124
RALY ZDHHC8 PRAG1 CIC TAF4 QPCTL ZNF142 DCAF15 ABCD1 SEPTIN9 SMYD5 ZC3H4 POLRMT KMT5C TAB1 MED22 TFE3 YIPF2 DHX37 DAPK3 RNF187 ATAD3A ARHGEF18 FBL PAF1
TEAD2 DNAJB2 NCDN ADAT3 FOXK2 PPP1R14B MBD3 CC2D1A INO80B RETREG2 KDELR1 ATF6B CCDC9 HSD17B1 CPSF1 SND1 HSPB1 SAP130 GNA11 MAN2B1 FGD1 PLPPR2 RBM15B PRR14 FLYWCH2
ZBTB17 RNF208 SIN3B CAPN10 CUEDC1 TLE5 IPO13 SLC25A23 COLGALT1 WHRN RRS1 VPS37C NELFA CCDC71 SAMD10 DAZAP1 TMEM115 SUPT5H CLPTM1 GYS1 ZNF580 TMUB1 RPLP1 CBX8 ZMYND19
PRKRIP1 LEMD2 GATAD2A B4GALT2 CLASRP SBF1 IPO4 UBALD2 MTA1 RAB35 UPF1 GOLGA2P7 TTYH3 ANO8 TMEM214 LONP1 DVL3 LIMK1 SENP3 ZNF296 NDOR1 CPNE1 RPAP1 TNIP2 DGKZ
TNRC18 ZNF219 CSNK1D CDC37 TRIP10 PRKCSH SACK1H POM121C NCLN SIPA1L3 TESK1 RBCK1 CORO1B PFDN6 TNPO2 ESS2 RING1 POM121 CBX4 AGPAT1 FBXL19 NMT1 SDF4 SSBP4 GNA12
